Gene set: Cataplexy
Species: Homo sapiens
Database: Harmonizome dataset DisGeNET Gene-Disease Associations
Description: A sudden and transient episode of bilateral loss of muscle tone, often triggered by emotions. (Human Phenotype Ontology, HP_0002524)
Link: https://www.disgenet.org/browser/0/1/0/C0007384
Set type: disease
Association: gene-disease associations curated from genetic association studies
Measurement: genetic association by data aggregation from genome-wide association and other genetic association studies

Genes (35):
HLA-DQB1, HCRT, KCNMA1, UGCG, PSG5, TNFSF4, LAMC2, MCHR1, ZNF365, KCNA1, GNAO1, MOG, HLA-DRB1, REM1, CSF2, SNAP25, UBXN2B, HRH3, RBM45, TRIB2, HLA-DQA1, TEAD4, NPC1, SLC17A5, HLA-DQB2,
TAAR1, CTSH, NPC2, TG, CHAT, HLA-DRB5, DNMT1, TBCD, ATXN3, P2RY11
